# pulmonary valve development (GO:0003177)

Organism: Mus musculus
Source: miEAA, GO Annotations indirect mature

microRNAs (19):
- mmu-miR-20a-5p
- mmu-miR-466i-5p
- mmu-miR-378a-3p
- mmu-miR-370-3p
- mmu-miR-3069-3p
- mmu-miR-3102-3p
- mmu-miR-17-5p
- mmu-miR-3095-3p
- mmu-miR-377-3p
- mmu-miR-15a-5p
- mmu-miR-93-5p
- mmu-miR-106a-5p
- mmu-miR-466k
- mmu-miR-133a-5p
- mmu-miR-466l-5p
- mmu-miR-466d-5p
- mmu-miR-92a-2-5p
- mmu-miR-1941-5p
- mmu-miR-511-5p
